# mRNA cap binding

Organism: Sus scrofa
Source: Gene Ontology annotations
Aspect: molecular function
Evidence codes: IEA electronic annotation

Binding to a 7-methylguanosine (m7G) group or derivative located at the 5' end of an mRNA molecule.

Genes annotated directly (2):
- AGO2 (argonaute RISC catalytic component 2): enables, IEA
- EIF3D (eukaryotic translation initiation factor 3 subunit D): enables, IEA

Identifier: GO:0098808
Parent terms: is a RNA cap binding; is a mRNA binding
